microRNA set: activation of MAPKK activity
Species: Homo sapiens
Database: miEAA, miRPathDB GO Biological process mature

microRNAs (14):
hsa-miR-132-3p hsa-miR-125b-5p hsa-miR-17-5p hsa-miR-451a hsa-miR-145-5p hsa-miR-125a-5p hsa-miR-199a-5p hsa-miR-9-3p hsa-miR-31-3p hsa-miR-423-3p hsa-miR-126-3p hsa-miR-34a-5p hsa-miR-130a-3p hsa-miR-19a-3p
